# ADCY6

Organism: Homo sapiens
Source: Enrichr library BioPlex 2017
Set type: proteins that physically interact with the named protein or belong to its complex
Resource: http://bioplex.hms.harvard.edu/

Genes (14):
- GDPD5 (glycerophosphodiester phosphodiesterase domain containing 5)
- LPAR1 (lysophosphatidic acid receptor 1)
- ANKMY2 (ankyrin repeat and MYND domain containing 2)
- B3GNT1
- LGALS3 (galectin 3)
- YIPF3 (Yip1 domain family member 3)
- ZNRF4 (zinc and ring finger 4)
- SLC39A4 (solute carrier family 39 member 4)
- LGALS8 (galectin 8)
- SYNE4 (spectrin repeat containing nuclear envelope family member 4)
- MANSC1 (MANSC domain containing 1)
- IPPK (inositol-pentakisphosphate 2-kinase)
- NEUROG3 (neurogenin 3)
- CD70 (CD70 molecule)
